# Agomelatine

Organism: Homo sapiens
Source: DSigDB
Evidence: text mining of abstracts

Genes named with it (7):
- BDNF-AS (BDNF antisense RNA): PMID 20109111, 20109111, 21999473, 22867907, 22160164, 19775499
- DDR2 (discoidin domain receptor tyrosine kinase 2): PMID 20663806, 23094178, 25035569, 23088208, 23472671, 21050911
- HTR2C (5-hydroxytryptamine receptor 2C): PMID 23530731, 21448091, 24549860, 24328729, 21999473, 24174876
- HTR4 (5-hydroxytryptamine receptor 4): PMID 21829106, 20856123, 24833894, 22027667, 24328686, 21473810
- MTNR1B (melatonin receptor 1B): PMID 23530731, 23983944, 24247862, 20109111, 24174876, 24724693
- P2RY2 (purinergic receptor P2Y2): PMID 21271795, 20685900, 21503609, 22310059, 22658946, 24803306
- TPM3 (tropomyosin 3): PMID 23530731, 25087409, 23983944, 24247862, 20109111, 24174876
